Relations of Homo sapiens ONECUT2 in curated interaction databases, through Pathway Commons

ONECUT2 interacts with H4C1 (BioGRID) [PMID 30804502]; H4C11 (BioGRID) [PMID 30804502]; H4C12 (BioGRID) [PMID 30804502]; H4C13 (BioGRID) [PMID 30804502]; H4C14 (BioGRID) [PMID 30804502]; H4C15 (BioGRID) [PMID 30804502]; H4C16 (BioGRID) [PMID 30804502]; H4C2 (BioGRID) [PMID 30804502]; H4C3 (BioGRID) [PMID 30804502]; H4C4 (BioGRID) [PMID 30804502]; H4C5 (BioGRID) [PMID 30804502]; H4C6 (BioGRID) [PMID 30804502]; H4C8 (BioGRID) [PMID 30804502]; H4C9 (BioGRID) [PMID 30804502]; KDM5B (BioGRID) [PMID 19336002]; RNF4 (BioGRID) [PMID 29180619]; S100A2 (BioGRID) [PMID 33961781]; VIRMA (BioGRID) [PMID 29507755].